# Fli1 (Fli1 proto-oncogene, ETS transcription factor)

Organism: Mus musculus
Source: TransmiR v3, ChIP-seq

Level 1: binding at a predicted promoter (250):
mmu-mir-101c, mmu-mir-103-1, mmu-mir-106b, mmu-mir-1190, mmu-mir-1199, mmu-mir-12178, mmu-mir-12180, mmu-mir-12181, mmu-mir-12185, mmu-mir-12186, mmu-mir-12187, mmu-mir-12188, mmu-mir-12191, mmu-mir-12192, mmu-mir-12193, mmu-mir-12196, mmu-mir-12197, mmu-mir-12198, mmu-mir-12201, mmu-mir-12202, mmu-mir-12206, mmu-mir-1231, mmu-mir-124-3, mmu-mir-1249, mmu-mir-128-1,
mmu-mir-128-2, mmu-mir-129-1, mmu-mir-1291, mmu-mir-129b, mmu-mir-130b, mmu-mir-130c, mmu-mir-132, mmu-mir-133a-1, mmu-mir-135a-1, mmu-mir-138-2, mmu-mir-148b, mmu-mir-153, mmu-mir-15a, mmu-mir-16-1, mmu-mir-17, mmu-mir-181c, mmu-mir-181d, mmu-mir-187, mmu-mir-1893, mmu-mir-18a, mmu-mir-1901, mmu-mir-1902, mmu-mir-1903, mmu-mir-1905, mmu-mir-1907,
mmu-mir-1931, mmu-mir-1932, mmu-mir-1941, mmu-mir-1942, mmu-mir-1945, mmu-mir-1946b, mmu-mir-1948, mmu-mir-195a, mmu-mir-1960, mmu-mir-1970b, mmu-mir-1970c, mmu-mir-1982, mmu-mir-19a, mmu-mir-19b-1, mmu-mir-1a-2, mmu-mir-202, mmu-mir-20a, mmu-mir-212, mmu-mir-218-2, mmu-mir-219a-1, mmu-mir-21c, mmu-mir-22, mmu-mir-23a, mmu-mir-23b, mmu-mir-24-1,
mmu-mir-24-2, mmu-mir-25, mmu-mir-27a, mmu-mir-27b, mmu-mir-2861, mmu-mir-290b, mmu-mir-292b, mmu-mir-301a, mmu-mir-301b, mmu-mir-3062, mmu-mir-3065, mmu-mir-3074-1, mmu-mir-3074-2, mmu-mir-3080, mmu-mir-3083b, mmu-mir-3086, mmu-mir-3087, mmu-mir-3088, mmu-mir-3089, mmu-mir-3100, mmu-mir-3110, mmu-mir-326, mmu-mir-331, mmu-mir-338, mmu-mir-342,
mmu-mir-344-1, mmu-mir-344b, mmu-mir-344c, mmu-mir-344d-3, mmu-mir-344e, mmu-mir-344h-1, mmu-mir-344h-2, mmu-mir-345, mmu-mir-3471-2, mmu-mir-3473c, mmu-mir-3474, mmu-mir-34b, mmu-mir-34c, mmu-mir-3547, mmu-mir-378a, mmu-mir-3960, mmu-mir-3965, mmu-mir-3971, mmu-mir-484, mmu-mir-486a, mmu-mir-496b, mmu-mir-497a, mmu-mir-497b, mmu-mir-504, mmu-mir-5046,
mmu-mir-5098, mmu-mir-5104b, mmu-mir-5112, mmu-mir-5113, mmu-mir-5119, mmu-mir-5124a, mmu-mir-5128, mmu-mir-5129, mmu-mir-5135, mmu-mir-5136, mmu-mir-5615-1, mmu-mir-5615-2, mmu-mir-5620, mmu-mir-5623, mmu-mir-5624, mmu-mir-5627, mmu-mir-574, mmu-mir-592, mmu-mir-598, mmu-mir-6236, mmu-mir-6361, mmu-mir-6366, mmu-mir-6367, mmu-mir-6369, mmu-mir-6374,
mmu-mir-6376, mmu-mir-6386, mmu-mir-6397, mmu-mir-6406, mmu-mir-6414, mmu-mir-6417, mmu-mir-6538, mmu-mir-6539, mmu-mir-6546, mmu-mir-674, mmu-mir-680-1, mmu-mir-688, mmu-mir-6896, mmu-mir-6899, mmu-mir-6901, mmu-mir-6912, mmu-mir-6914, mmu-mir-6915, mmu-mir-6916, mmu-mir-6921, mmu-mir-6922, mmu-mir-6923, mmu-mir-6924, mmu-mir-6926, mmu-mir-6927,
mmu-mir-6934, mmu-mir-6939, mmu-mir-6943, mmu-mir-695, mmu-mir-6957, mmu-mir-6973a, mmu-mir-6974, mmu-mir-6981, mmu-mir-6992, mmu-mir-6995, mmu-mir-700, mmu-mir-7001, mmu-mir-7005, mmu-mir-7006, mmu-mir-701, mmu-mir-7016, mmu-mir-702, mmu-mir-7032, mmu-mir-7040, mmu-mir-7043, mmu-mir-7044, mmu-mir-7045, mmu-mir-7047, mmu-mir-7066, mmu-mir-7073,
mmu-mir-7085, mmu-mir-7086, mmu-mir-7087, mmu-mir-709, mmu-mir-7091, mmu-mir-7094-1, mmu-mir-7094-2, mmu-mir-7118, mmu-mir-7119, mmu-mir-718, mmu-mir-7212, mmu-mir-7216, mmu-mir-7226, mmu-mir-7227, mmu-mir-7233, mmu-mir-760, mmu-mir-762, mmu-mir-7653, mmu-mir-7654, mmu-mir-7658, mmu-mir-7666, mmu-mir-7667, mmu-mir-7671, mmu-mir-7673, mmu-mir-7686,
mmu-mir-7688, mmu-mir-7a-1, mmu-mir-7b, mmu-mir-8090, mmu-mir-8091, mmu-mir-8095, mmu-mir-8096, mmu-mir-8097, mmu-mir-8099-1, mmu-mir-8100, mmu-mir-8105, mmu-mir-8109, mmu-mir-8111, mmu-mir-8113, mmu-mir-8115, mmu-mir-8116, mmu-mir-8119, mmu-mir-8120, mmu-mir-874, mmu-mir-92a-1, mmu-mir-92b, mmu-mir-93, mmu-mir-9718, mmu-mir-9768, mmu-mir-9769

Level 2: binding at a promoter supported by high-throughput data (364):
mmu-mir-7003, mmu-mir-155, mmu-mir-3091, mmu-mir-6920, mmu-mir-5116, mmu-mir-6987, mmu-mir-1964, mmu-mir-5618, mmu-mir-5132, mmu-mir-7013, mmu-mir-1192, mmu-mir-6929, mmu-mir-7059, mmu-mir-7061, mmu-mir-3154, mmu-mir-719, mmu-mir-1191a, mmu-mir-511, mmu-mir-350, mmu-mir-3084-1, mmu-mir-7057, mmu-mir-687, mmu-mir-501, mmu-mir-3620, mmu-mir-6988,
mmu-mir-7069, mmu-mir-3058, mmu-mir-6964, mmu-mir-8094, mmu-mir-6928, mmu-mir-7077, mmu-mir-7052, mmu-mir-7650, mmu-mir-7039, mmu-mir-343, mmu-mir-7677, mmu-mir-7656, mmu-mir-3618, mmu-mir-3095, mmu-mir-6541, mmu-mir-1892, mmu-mir-671, mmu-mir-3101, mmu-mir-7046, mmu-mir-6902, mmu-mir-450b, mmu-mir-324, mmu-mir-7033, mmu-mir-7071, mmu-mir-1198,
mmu-mir-6953, mmu-mir-503, mmu-mir-1843b, mmu-mir-7219, mmu-mir-7647, mmu-mir-6900, mmu-mir-6959, mmu-mir-6951, mmu-mir-1896, mmu-mir-8107, mmu-mir-1843a, mmu-mir-7034, mmu-mir-330, mmu-mir-693, mmu-mir-7050, mmu-mir-7089, mmu-mir-6945, mmu-mir-6998, mmu-mir-6238, mmu-mir-7065, mmu-mir-8104, mmu-mir-1306, mmu-mir-698, mmu-mir-126a, mmu-mir-6954,
mmu-mir-5103, mmu-mir-191, mmu-mir-199b, mmu-mir-7090, mmu-mir-7082, mmu-mir-6956, mmu-mir-678, mmu-mir-7024, mmu-mir-707, mmu-mir-146b, mmu-mir-6399, mmu-mir-7053, mmu-mir-5619, mmu-mir-103-2, mmu-mir-5616, mmu-mir-340, mmu-mir-6999, mmu-mir-33, mmu-mir-139, mmu-mir-8098, mmu-mir-744, mmu-mir-6387, mmu-mir-1954, mmu-mir-3473d, mmu-mir-7682,
mmu-mir-3057, mmu-mir-491, mmu-mir-5622, mmu-mir-1933, mmu-mir-7027, mmu-mir-5106, mmu-mir-8093, mmu-mir-7663, mmu-mir-7676-2, mmu-mir-5104, mmu-mir-5625, mmu-mir-7674, mmu-mir-6965, mmu-mir-6971, mmu-mir-7026, mmu-mir-6516, mmu-mir-6911, mmu-let-7i, mmu-mir-8112, mmu-mir-6937, mmu-mir-6986, mmu-mir-351, mmu-mir-6963, mmu-mir-7011, mmu-mir-7237,
mmu-mir-7049, mmu-mir-5125, mmu-mir-692-1, mmu-mir-5100, mmu-mir-1966, mmu-mir-721, mmu-mir-322, mmu-mir-151, mmu-mir-7655, mmu-mir-7038, mmu-mir-5710, mmu-mir-423, mmu-mir-3075, mmu-mir-450a-2, mmu-mir-5122, mmu-mir-30c-1, mmu-mir-652, mmu-mir-6955, mmu-mir-6975, mmu-mir-704, mmu-mir-6997, mmu-mir-6979, mmu-mir-5617, mmu-mir-3064, mmu-mir-6989,
mmu-mir-223, mmu-mir-3572, mmu-mir-6345, mmu-mir-6935, mmu-mir-7041, mmu-mir-6907, mmu-mir-7225, mmu-mir-29b-1, mmu-mir-7672, mmu-mir-8106, mmu-mir-6946, mmu-mir-1927, mmu-mir-6983, mmu-mir-339, mmu-mir-6958, mmu-mir-3097, mmu-mir-26a-2, mmu-mir-6961, mmu-mir-6978, mmu-mir-7002, mmu-mir-6990, mmu-mir-7648, mmu-mir-6968, mmu-mir-3082, mmu-mir-7067,
mmu-mir-3473f, mmu-mir-1934, mmu-mir-219c, mmu-mir-7213, mmu-mir-7028, mmu-mir-29c, mmu-mir-6908, mmu-mir-30d, mmu-mir-7675, mmu-mir-8101, mmu-mir-1967, mmu-mir-7081, mmu-mir-7037, mmu-mir-6967-2, mmu-mir-32, mmu-mir-30e, mmu-mir-3473e, mmu-mir-3066, mmu-mir-664, mmu-mir-7670, mmu-mir-7070, mmu-mir-5134, mmu-mir-7659, mmu-mir-6913, mmu-mir-140,
mmu-mir-6418, mmu-mir-3103, mmu-mir-5114, mmu-mir-6947, mmu-mir-6931, mmu-mir-7007, mmu-mir-6980, mmu-mir-3112, mmu-mir-7012, mmu-mir-6910, mmu-mir-219b, mmu-mir-188, mmu-mir-3098, mmu-mir-6938, mmu-mir-6769b, mmu-mir-6905, mmu-mir-697, mmu-mir-7668, mmu-mir-196b, mmu-mir-5131, mmu-mir-28a, mmu-mir-6952, mmu-mir-7008, mmu-mir-7068, mmu-mir-1668,
mmu-mir-8102, mmu-mir-7084, mmu-mir-7676-1, mmu-mir-6898, mmu-mir-3076, mmu-mir-6942, mmu-mir-3569, mmu-mir-7115, mmu-mir-1894, mmu-mir-7051, mmu-mir-7019, mmu-mir-5621, mmu-mir-466q, mmu-mir-362, mmu-mir-1929, mmu-mir-7054, mmu-mir-1983, mmu-mir-7064, mmu-mir-3061, mmu-mir-6960, mmu-mir-3473g, mmu-mir-3068, mmu-mir-7669, mmu-mir-1947, mmu-mir-181b-1,
mmu-mir-7042, mmu-mir-6967-1, mmu-mir-7661, mmu-mir-186, mmu-mir-7023, mmu-mir-7058, mmu-mir-7060, mmu-mir-320, mmu-mir-29b-2, mmu-mir-7048, mmu-mir-7014, mmu-mir-6407, mmu-mir-6897, mmu-mir-6537, mmu-mir-1839, mmu-mir-7117, mmu-mir-31, mmu-mir-1962, mmu-mir-16-2, mmu-mir-185, mmu-mir-21a, mmu-mir-500, mmu-mir-5121, mmu-mir-7063, mmu-mir-101b,
mmu-mir-7031, mmu-mir-1b, mmu-mir-1958, mmu-mir-7020, mmu-mir-148a, mmu-mir-6400, mmu-mir-7116, mmu-mir-1956, mmu-mir-6949, mmu-mir-7074, mmu-mir-1957a, mmu-mir-542, mmu-mir-7036a, mmu-mir-8103, mmu-mir-3473a, mmu-mir-877, mmu-mir-7075, mmu-mir-7015, mmu-mir-6976, mmu-mir-425, mmu-mir-8108, mmu-mir-3535, mmu-mir-3094, mmu-mir-6904, mmu-mir-6936,
mmu-mir-6933, mmu-mir-1951, mmu-mir-6984, mmu-mir-6932, mmu-mir-6970, mmu-mir-7687, mmu-mir-7235, mmu-mir-142a, mmu-mir-207, mmu-mir-7651, mmu-mir-181a-1, mmu-mir-6994, mmu-mir-15b, mmu-mir-1968, mmu-mir-7022, mmu-mir-146a, mmu-mir-361, mmu-mir-1898, mmu-mir-5123, mmu-mir-872, mmu-mir-7088, mmu-mir-3077, mmu-mir-450a-1, mmu-mir-7646, mmu-mir-8092,
mmu-mir-26b, mmu-mir-7036b, mmu-mir-7652, mmu-mir-6359, mmu-mir-1955, mmu-mir-10a, mmu-mir-29a, mmu-mir-6962, mmu-mir-532, mmu-mir-546, mmu-mir-7678, mmu-mir-7021, mmu-mir-6966, mmu-mir-6940, mmu-mir-1950, mmu-mir-6903, mmu-mir-1938, mmu-mir-6948, mmu-mir-6371, mmu-mir-6391, mmu-mir-706, mmu-mir-686, mmu-mir-7665, mmu-mir-7079, mmu-mir-7083,
mmu-mir-1930, mmu-mir-7009, mmu-mir-1936, mmu-mir-7030, mmu-mir-3084-2, mmu-mir-6930, mmu-mir-7078, mmu-mir-7029, mmu-mir-6403, mmu-mir-3069, mmu-mir-6977, mmu-mir-8118, mmu-mir-761, mmu-mir-5130
